microRNA set: GO0060065 uterus development
Species: Homo sapiens
Database: miEAA, miRWalk GO mature

microRNAs (13):
hsa-miR-23b-3p hsa-miR-155-5p hsa-miR-16-5p hsa-miR-148b-3p hsa-miR-335-5p hsa-miR-21-5p hsa-miR-1-3p hsa-miR-30a-5p hsa-miR-205-5p hsa-miR-92a-3p hsa-miR-186-5p hsa-miR-132-3p hsa-miR-33a-5p
